unfolded
Homo sapiens, Harmonizome dataset GeneRIF Biological Term Annotations

Set type: biological term
Association: gene-biological term associations from literature-supported statements describing functions of genes
Measurement: association by literature curation

Genes (164):
PARP16, SIGMAR1, CRYBB2, HLA-B, FKRP, TPPP, HSPA8, CDSN, MAPT, MIR199A2, MBTPS2, PNLIP, TARDBP, ATG5, DMTN, MIR346, NGB, RAB6A, MIR199A1, ELL2, ERN1, SLC38A2, IRAK2, ITGAM, TSC2,
ELANE, DDIT3, FMR1, LCN2, CLPX, BTK, CASP3, AGR2, HYPK, MECP2, MYC, ITGB2, MAN1A1, NHLRC1, PPP3CA, INS, CEBPB, TAP1, XBP1, TAF9, CFTR, PRKCG, EGFR, PER1, PDIA5,
SYK, HFE, LYZ, GBF1, PEX5, NPM1, GJB3, CERS6, MAPK1, CDK1, EPM2A, FNDC1, PPP3CB, ADAMTS13, SLC33A1, PDGFB, PSMB5, CREB1, DNAJA1, TP53, RS1, DNAJC3, ABCG2, LONP2, MIR122,
FGF21, HSPB1, ERBB2, STAR, APP, EIF2A, CALR, MANF, FEZ1, CRYAB, EPO, PPARGC1A, STUB1, TOMM22, VEGFA, SFTPC, KCNH2, BRCA1, PINK1, HSP90B1, FGF1, PON2, AXIN1, PACRG, UBQLN1,
PCK2, GSTP1, SOD1, VAPB, ERN2, GPR37, PRNP, EIF2AK3, CA9, CLCN5, HSP90AA1, BAG1, DNAJB11, HBE1, COL4A3, BIRC2, HSPA5, PDIA2, SERPINI1, TTR, ERP27, ADAM17, IDE, USP14, TRAF3,
APOB, PRKN, SYVN1, IAPP, PDGFA, VWF, SNCA, TNF, CDC37, HSPA4, MAP1LC3B, TOMM20, LAMP3, B2M, HSPE1, MAP1LC3A, MIR214, EIF2S1, CTLA4, COPS5, TSC1, VCP, TRAP1, ATF4, AGXT,
UBTF, HSPB7, CREB3, FXN, CDK5, ATG7, MYOC, ATF6, KIR3DL1, HMGB1, NEUROG1, MYBPC2, CREBZF, SERPINA1
